positive regulation of bile acid biosynthetic process
Mus musculus, Gene Ontology annotations

Any process that activates or increases the frequency, rate or extent of the chemical reactions and pathways resulting in the formation of bile acids.

Identifier: GO:0070859
Synonyms: positive regulation of bile acid anabolism; positive regulation of bile acid biosynthesis; positive regulation of bile acid formation; positive regulation of bile acid synthesis; up regulation of bile acid biosynthetic process; up-regulation of bile acid biosynthetic process
Parent terms: is a positive regulation of steroid biosynthetic process; is a positive regulation of small molecule metabolic process; is a regulation of bile acid biosynthetic process
Regulates: positively regulates bile acid biosynthetic process
Aspect: biological process
Evidence codes: IEA electronic annotation; IMP mutant phenotype; ISO sequence orthology; TAS traceable author statement

Genes annotated directly (4):
- Cyp7a1 (cytochrome P450, family 7, subfamily a, polypeptide 1): involved in, TAS PMID:11090130
- Nr1d1 (nuclear receptor subfamily 1, group D, member 1): involved in, IMP PMID:18565334; IMP PMID:19721697
- Star (steroidogenic acute regulatory protein): involved in, IEA; ISO
- Stard4 (StAR related lipid transfer domain containing 4): involved in, ISO
